Organism: Homo sapiens
Source: Harmonizome dataset InterPro Predicted Protein Domain Annotations
Set type: protein domain
Association: protein-protein domain associations by sequence similarity to domain signatures
Measurement: association by computational motif search

Genes (8):
- NXPH2 (neurexophilin 2)
- NXPH3 (neurexophilin 3)
- NXPE1 (neurexophilin and PC-esterase domain family member 1)
- NXPE4 (neurexophilin and PC-esterase domain family member 4)
- NXPE2 (neurexophilin and PC-esterase domain family member 2)
- NXPH4 (neurexophilin 4)
- NXPH1 (neurexophilin 1)
- NXPE3 (neurexophilin and PC-esterase domain family member 3)

Set: Neurexophilin/NXPE
Link: https://www.ebi.ac.uk/interpro/entry/IPR026845
